Organism: Homo sapiens
Source: miEAA, miRTarBase mature

microRNAs (9):
hsa-miR-106b-5p hsa-miR-17-5p hsa-miR-20a-5p hsa-miR-20b-5p hsa-miR-21-5p hsa-miR-25-3p hsa-miR-519d-3p hsa-miR-615-3p hsa-miR-93-5p

microRNA set: DNM1L
